ID3 (inhibitor of DNA binding 3)
Homo sapiens, ChIP-Atlas target genes

Method: ChIP-seq peaks within 1 kb of the transcription start site, averaged over public experiments; at most 1,000 genes are listed

Genes ranked by mean peak score (1000):
ZNF595, RFX1, OPLAH, HDAC6, NDUFAB1, ATP5F1E, MYBPHL, NDUFS7, DHX40, PPIL2, SEC24C, ZAP70, EXO1, CLPX, MTPAP, ZSCAN31, HIKESHI, MOB1B, LZTR1, TSLIG1, RBBP4, CCNG2, LAPTM4A, TRMT2A, RANBP1,
RLN3, MAP1LC3B2, LSM10, HMGCS1, UFD1, CDC45, PNISR, UBE3C, MTRNR2L2, NUP214, YEATS4, HMGCR, FEM1A, CCDC124, MRPL40, HIRA, TRUB2, COQ4, NPAS4, SFT2D2, MTRNR2L8, BRWD1, PPFIA4, MSMO1, DYNC1I1,
TTC6, FOXA1, STRIP1, NAGLU, GP1BB, GBA1, LEPROTL1, CCDC174, TYW2, RRP1B, HSF2BP, SKIC2, NELFE, VPS29, RAD9B, RIN3, UNK, GTF2H4, POLR2J3, ERAP1, SEC14L1, DNAJC11, PAXBP1, CDK5RAP2, DYNC2I2,
C1orf174, CYP51A1, RBBP5, STK40, VARS1, FDX1, SMCO1, CXXC1, MESD, PPP5D1P, CALM3, RTL10, GNB1L, KMT5B, TMED1, AGPS, H6PD, RBM18, MRRF, WDR74, KIF2A, GAGE2C, GAGE2B, GAGE2A, SCAND1,
MAPK1, UHMK1, CRKL, TCERG1, SNAP29, PI4KA, EXOC3L2, DYNLT4, RGPD2, RGPD1, PAFAH2, BTBD19, SUMO3, TOP3B, AURKAIP1, USP9X, NR1H3, ACP2, SREBF2, HTR5A, GSTA4, FAM13A, HNRNPH1, PMS2, AIMP2,
KHSRP, MVK, PRAME, EIF2D, UTP3, VTN, CNTRL, C5, CCRL2, SPATC1L, AP1G1, ZNF280D, DGCR8, VDAC2, RTTN, MARCHF2, MED15, LEMD2, SYF2, NFYC, WASHC2C, NELFA, DSTYK, SF3A3, DUSP13B,
UBE2L3, C20orf202, TPR, ODR4, TRMO, USF1, SNRNP35, TFPT, SUMO2, PRPF31, HIC2, BANP, ZCCHC7, PRPSAP1, PPCDC, NDUFS3, KBTBD4, CCNI, NUDCD3, IMPACT, FBXW11, SPG11, SSBP1, STARD4, MAT2B,
PSMC4, CCDC137, ADNP, ZNF408, P2RX6, ARHGAP1, NBPF1, DUS1L, USP36, SLC25A6, NUF2, IPO13, FAAP20, SLC7A5, SCYL3, PHF12, NQO2, VPS16, PCED1A, KLHL21, AFG1L, WSB1, TM9SF4, ZSCAN22, IL1R1,
UTP11, GOLGA3, TMEM242, ARCN1, STX4, SNRPE, NUP205, ALKBH7, TRDMT1, KAT5, LRRC61, THAP7, HEMK2, HACD2, PDE12, NR2C2, PUM1, SUPT7L, SLC4A1AP, USP31, MTF2, GABPA, ATP5PF, BMS1, ICE1,
VWA7, RNFT1, OXSR1, TTC1, NBN, ZBTB45, HM13, LIMS1, TCAF2, NCOA5, IFRD2, CALM2, TBX6, SLC35E2A, YBEY, IFT56, MCM3AP, TMEM100, ACBD4, TRIP4, LSM5, COX7A2, NOP16, HIGD2A, PHF19,
UCKL1, POMK, CARD8, ADAT2, KDM7A, F2RL3, RPA2, TNPO3, UBE3B, PRORP, PPP2R3C, FNBP1, BORCS7, TMEM191B, NME1-NME2, NME1, BAG6, PTPMT1, PHF3, CELF1, STX16, HLCS, FBXL19, ADK, PRCC,
TPGS1, CCDC6, SEPTIN5, SUGCT, MPLKIP, SLC33A2, SIRT4, SFSWAP, RIMBP3C, RIMBP3B, LUC7L2, KATNBL1, CSTF2T, CTNNB1, AGBL3, POLDIP3, SOCS2, ATF2, RBL1, H4C11, ZNF391, PPIH, CCDC97, LUC7L, AKR1A1,
SCAND3, TPM3, SUMF1, KLHL12, DPY19L4, ARFGAP3, SRSF6, IQSEC3, ZNF335, STK25, CYP4V2, ZNF444, ITGB3BP, H4C15, H4C14, EFCAB7, HERC1, DNAJB12, SMARCD2, E2F6, CHFR, TSEN15, BBLN, ZNF274, SMG7,
TXLNA, IBA57, ZNF614, NAPEPLD, SLC16A1, ESYT2, PIGZ, CSTF3, PPP1R9B, ECI1, TNXB, METTL2B, ZNF74, ZNF165, SDF2L1, KISS1R, VPS35L, ZBTB35, VPS33A, USP30, TRPC4AP, RAPGEF2, MRPL4, ZNF180, IFNAR1,
DDX50, EXOC7, CMTM3, PNPLA4, HEXIM2, ZFYVE1, XKR7, URB1, ILF3, BLOC1S4, TBX19, FHL2, FBXO42, TCF25, PEX3, CCDC90B, CALCOCO1, MAF1, HPS5, GTF2H1, SET, KIF15, KIAA1143, TSC2, NTHL1,
SOD2, TBL1X, DPP9, CLTCL1, ZNF280A, PITHD1, LRP6, GNB2, CFAP298-TCP10L, CFAP298, RIMOC1, MOB4, LRRC8B, SUPV3L1, KANSL3, ITGA2B, EIF1AD, BANF1, RPL5, PRKCI, MYCL, KDM3A, FMC1-LUC7L2, FMC1, CFAP418,
TMEM101, RBM14-RBM4, RBM14, COXFA4, HLTF, TSNAXIP1, TCP11L1, SBDS, RANBP10, PRKCSH, GTF3C5, DEDD, ODAD3, ZC3H6, TRIM44, REXO4, MRTO4, EMC1, USE1, RPS3, PUM2, CCAR2, POLR3B, NR0B2, HIPK1,
SLC12A6, SLC33A1, ALG1, LARS1, DPAGT1, CDC73, BNIP3L, TTC4, BLVRB, RCCD1, NBEAL2, ZNF524, TMCO6, FIZ1, DHDDS, CUL5, TOR1AIP1, TOR1A, TCEA2, HES4, ELAPOR2, RPL31, RANBP2, GCN1, C22orf39,
PI16, EIF4G3, TIMM50, STX18, RNF141, PIK3R3, NOL7, DPH5, SRSF7, GTF2IRD1, SEC22B, IFTAP, GABPB2, CIZ1, CCDC59, GTF2H2, CUTA, ZNF212, TSN, STXBP3, ECSIT, COPS6, RPS7, PDAP1, BUD31,
XYLB, RPS14, RPP25, MEMO1, CPPED1, ADPRS, TJP3, KRR1, FCHSD2, DNAJB2, TRNAU1AP, EMSY, DNAJC9, ZNF786, UBE2R2, MRPS33, MR1, DNAJC1, DCP1A, CDK5RAP1, AGK, TIMM44, WBP1L, TMEM259, DUS3L,
SMDT1, SLC25A53, SELENOH, RNF130, HBQ1, EXD2, SAYSD1, RSPH3, BROX, AIDA, TMBIM4, PUS10, PEX13, NDC80, METTL4, FASTKD1, ZNF770, RPS26, DDX42, CCDC47, ACBD5, MRPL24, BCL7C, ZNF862, ZNF565,
ZNF146, H4C3, FANCD2, DHX9, THOC1, SNF8, SIRT5, UBR2, MRPL27, EME1, RPSA, NRF1, GPATCH8, ZNF628, TTI2, THAP9, TELO2, SEC31A, SDHAF1, UCP2, TRIM59, RNF220, HMX3, GTF2H2C_2, CENPS-CORT,
CENPS, CDK5RAP3, CACTIN, ZNF425, ZNF398, ZC3H11A, WHR1, PSMB5, NUDT9, DXO, DDX39B, CLPB, BRAF, VWDE, LRP2BP, H4C12, ANKRD37, ZSCAN30, TCAIM, HPN, FAM3C, C21orf58, MRPS15, KIFC3, SH2B1,
PPP1R12B, POLM, PBLD, HNRNPH3, ZNF529, THUMPD3, RGL2, ELOVL1, AP2A2, ZGPAT, SLC44A1, C1orf74, ARFRP1, QTRT1, DNAJC28, TBC1D17, SLC35E2B, NSUN4, MED23, AKT1S1, LSM2, IST1, GGACT, GDAP1, C1orf53,
ZNF576, TMEM41A, IRGQ, GTF3C4, DDX31, C7orf25, ATP13A1, ACTR3C, HEXA, GTF2H2C, AARS2, TATDN3, RPLP2, OR8G2P, NSL1, KLHL27, POFUT4, DISP3, DAZAP1, CHMP7, ZNF598, TMEM191C, SEC13, LRIG2, DGCR6L,
DDIT4, ZNF558, ZKSCAN2, NDUFB3, GATAD2A, HYCC2, UBIAD1, SETMAR, NR3C1, MTBP, MRPL13, CCNC, AIG1, VPS26C, SLC25A51, NRBF2, MTR, FAM227B, DTWD1, ADGRG3, WDPCP, PPFIA3, MEAF6, MDH1, C19orf73,
BRPF1, PPRC1, NDUFV3, DLGAP4, PKM, HAGH, FAHD1, CCDC88A, SNX17, NADK2, EIF2B4, CYREN, ATL3, ARHGDIA, ZBTB40, TDG, RINT1, CD2BP2, ADSS1, SSNA1, SNAP47, JMJD4, DMAP1, ANAPC2, RCOR3,
LATS1, DNPH1, PSMD9, HPD, BRAP, ACAD10, U2SURP, TRAF6, SLC24A1, RAG1, MRPS18C, MPHOSPH8, INTS14, HELQ, DDX59, CSTF1, AURKA, AAR2, NUDT8, MDM4, C19orf48P, UBE2Q1, SYCE2, RPF1, PHC2,
PDE4A, NMT1, NEK2, MPZL3, MBNL1, FNBP4, DFFA, DCAKD, THRAP3, NDUFB2, LRRC59, LAMP1, KLHL20, ETFDH, CTDP1, CDK13, C4orf46, CHGB, CABLES2, ZMPSTE24, SEPHS2, PSMG1, PRR12, MRPS31, HDAC4,
FOXK2, AP2S1, ANAPC10, ABCE1, ZNF487, SLC27A4, NDUFAF1, TTC3, THNSL1, SDHAF2, PIGP, CPSF7, C15orf61, UQCRH, STAM2, SLC39A7, RXRB, LRRC41, GLUL, FAM168A, ACYP2, ABCC5, ZNF846, SGTA, POLR3E,
PMVK, BBS5, SNX12, ECPAS, DYNC1LI1, ATAD2, NR4A1, NOTCH2NLA, FUS, BCLAF1, SS18L2, SEC22C, MRPS35, EXD1, DTWD2, CHP1, SLX1B, SLX1A, RRP15, KLHL36, CLTC, BOLA2B, BOLA2-SMG1P6, BOLA2, ZNF219,
WDR4, TMEM39B, SRRT, SMIM13, RBKS, RAB11B, PPIP5K2, LAMTOR5, GPN3, GIN1, GEMIN7, FAM216A, BABAM2, YTHDF2, RIMBP3, RAD54L2, MARCHF7, SLX9, XTBD1, ASCC1, ANAPC16, INO80, INKA2, EPRS1, DDX20,
BAZ1B, PCBP1, IREB2, GSPT1, CFAP20, CACYBP, TTC33, SLC35A3, HUS1, GHITM, COX18, ABCA3, ZNF239, UBE2V2, SRP19, GTPBP3, WTAP, SLC35B4, IMPA2, FKBP5, CDC25B, ARL2, TTC39A, TMEM185B, SNAI1,
ESRRA, TRAPPC10, TEX30, SRCAP, PPIL1, MLH1, MKLN1, LTV1, LOC730183, EPM2AIP1, DPP8, SLC3A2, PPP6R3, MRPL12, MDM2, BAX, SLC25A45, PTPA, CRAT, CCNL1, ACBD6, VPS52, SQLE, RPS18, PDSS2,
N4BP2L2, DDI2, CBLL1, TAF9, SMN2, SMN1, RAD17, FBXO4, CZIB, AK6, WDR62, VDAC3, THAP8, NKIRAS1, MKS1, METTL8, LYL1, EEA1, DCAF17, ADAM15, RBM7, EFTUD2, DNAAF19, C11orf71, ZNF562,
ZCWPW1, TMEM168, SRSF1, MEPCE, KIFC1, ZNF497, RAD50, OSR2, MTMR9, GFUS, AFG3L2, SRSF4, SRSF10, SLC35A4, RRP1, RBM8A, PTDSS1, PAK4, MTIF2, MTERF3, MGA, CRADD, APBB3, UBE2B, TIMM13,
SERPINB9, MSL2, GTF3C3, DUSP12, CSDE1, CDKL3, ATG4C, AP5S1, AHCYL2, PSMD5, BBS1, YARS2, TSPAN4, SPI1, POLR2L, PDE4C, LTN1, KDM5C, GBE1, PGPEP1, GTPBP2, FDPS, ERCC6L2, COA6, SRRM2,
RNPS1, PCIF1, DCAF10, COX16, CALR3, C19orf44, TOMM5, SND1, MMACHC, FLYWCH1, CCDC163, ALG14, UBR4, TUFM, SLC39A13, SLBP, PPP1R3D, PMPCB, MRPL39, MRPL21, IGHMBP2, GOLPH3, FAM217B, ZSCAN25, ZSCAN12,
ZFYVE19, WDR36, TSR3, SNRPB, RPL11, PSMF1, OXA1L, NCDN, MAMSTR, KIAA0319L, H4C4, GNPTG, DNAJC17, TIMM22, TBL3, ST7L, RPS20, RBM48, POLR2M, PEX1, PEMT, MGRN1, GNL2, CEP350, ZNG1E,
ZNG1C, CAPZA1, AP3S2, ZNF582, THAP1, SPOCD1, MRPS23, MPDU1, LOC100996842, GTF2B, DIP2A, CBFB, BCAP29, ANKRD36C, ZNF280C, ZNF181, PABPN1, GARS1, FIS1, EXOSC3, RNASEH2C, ZNF76, ZBTB37, SRSF3, MRPL33
